MP_LONG_TIBIA
Mus musculus, MSigDB 2026.2.Mm, Mammalian Phenotype Ontology

increased length of the medial and larger of the two bones of the lower leg

Exact source: MP:0004357

Members (55):
- Adamtsl3 (ADAMTS-like 3)
- Ascc3 (activating signal cointegrator 1 complex subunit 3)
- Atad2b (ATPase family, AAA domain containing 2B)
- Atp8b1 (ATPase, class I, type 8B, member 1)
- Bmp5 (bone morphogenetic protein 5)
- Cox6b1 (cytochrome c oxidase, subunit 6B1)
- Cst6 (cystatin E/M)
- Dnmt3a (DNA methyltransferase 3A)
- Drg2 (developmentally regulated GTP binding protein 2)
- Enpp1 (ectonucleotide pyrophosphatase/phosphodiesterase 1)
- Ergic2 (ERGIC and golgi 2)
- Fgf21 (fibroblast growth factor 21)
- Fgfr3 (fibroblast growth factor receptor 3)
- Gp6 (glycoprotein 6 platelet)
- Gstt1 (glutathione S-transferase, theta 1)
- Hhipl1 (hedgehog interacting protein-like 1)
- Hyls1 (HYLS1, centriolar and ciliogenesis associated)
- Ifitm1 (interferon induced transmembrane protein 1)
- Islr (immunoglobulin superfamily containing leucine-rich repeat)
- Jarid2 (jumonji and AT-rich interaction domain containing 2)
- Klk5 (kallikrein related-peptidase 5)
- Limk2 (LIM domain kinase 2)
- Lingo2 (leucine rich repeat and Ig domain containing 2)
- Lta (lymphotoxin A)
- Marco (macrophage receptor with collagenous structure)
- Mettl23 (methyltransferase like 23)
- Mettl6 (methyltransferase 6, methylcytidine)
- Micu1 (mitochondrial calcium uptake 1)
- Mpzl2 (myelin protein zero-like 2)
- Nalf1 (NALCN channel auxiliary factor 1)
- P2ry14 (purinergic receptor P2Y, G-protein coupled, 14)
- Pank3 (pantothenate kinase 3)
- Pde3b (phosphodiesterase 3B, cGMP-inhibited)
- Pdgfc (platelet-derived growth factor, C polypeptide)
- Pth1r (parathyroid hormone 1 receptor)
- Ptpre (protein tyrosine phosphatase receptor type E)
- Rccd1 (RCC1 domain containing 1)
- Rft1 (RFT1 homolog)
- Scarf2 (scavenger receptor class F, member 2)
- Slc7a2 (solute carrier family 7 (cationic amino acid transporter, y+ system), member 2)
- Socs2 (suppressor of cytokine signaling 2)
- Spata31f3 (spermatogenesis associated 31 subfamily F member 3)
- Spin4 (spindlin family, member 4)
- Spn (sialophorin)
- St6gal2 (beta galactoside alpha 2,6 sialyltransferase 2)
- Synm (synemin, intermediate filament protein)
- Taf2 (TATA-box binding protein associated factor 2)
- Tfpi2 (tissue factor pathway inhibitor 2)
- Tmem237 (transmembrane protein 237)
- Tnf (tumor necrosis factor)
- Tnni1 (troponin I, skeletal, slow 1)
- Trim30b (tripartite motif-containing 30B)
- Tyk2 (tyrosine kinase 2)
- Wdsub1 (WD repeat, SAM and U-box domain containing 1)
- Zhx3 (zinc fingers and homeoboxes 3)
